# MORACHALCONE A

Organism: Homo sapiens
Source: Probes & Drugs

Targets (7):
- PPO4: biochemical pActivity 6.85
- CYP19A1 (cytochrome P450 family 19 subfamily A member 1): biochemical pActivity 5.34
- PPO1: biochemical pActivity 6.85
- TYR (tyrosinase): biochemical pActivity 7.1; cellular pActivity 5.42
- PPO2: biochemical pActivity 6.85
- PNLIP (pancreatic lipase): biochemical pActivity 5.21
- PPO3: biochemical pActivity 6.85
